Organism: Homo sapiens
Source: ChEA3, Enrichr query co-occurrence library
Content: the 300 genes that most often appear with the factor in gene lists submitted for enrichment analysis

Co-occurring genes (298):
POLR1B NCOA3 GTPBP4 DDX21 DKC1 POLR1G NOP58 HSPH1 MYC BHLHE40 NOP2 NOLC1 HOOK2 GNL3 EGR1 TFRC POPDC1 RRS1 HSP90AA1 NOP56 KPNA2 TRAF3 EPRS1 NOC3L PITRM1
LRIG1 HSPD1 RRP12 HNRNPU HEATR1 DHX15 HOOK1 NIFK SYNCRIP UTP14A RSL1D1 WDR43 MRPS7 RRP1B CISD2 HSPA8 CELSR1 BRIX1 NAT10 WDR75 NUCLEOLIN CSE1L AURKB NPM1 TOP1
SRSF7 PRNP SLC7A5 MAK16 MYBBP1A PARP1 FBL NOP16 MRPS12 LYAR CEBPZ CTPS1 POLR2D MCM3 ABCE1 MCM7 DDX10 NOL6 ACSL4 SRCAP DDX18 HSPA4 WDR3 SFPQ GNPDA1
DDX3X HSP90AB1 MATR3 MAT2A PA2G4 PRPS1 SRSF1 RPF2 HPRT1 SLC25A5 UTP20 MCM4 SRMS DPYSL2 TOP2A CCND1 DHX9 UTP4 RBMX MDN1 SERBP1 LMNB1 HSPA9 DDR2 PXDN
GRWD1 MKI67 HNRNPA1 THOC2 FOS NOL11 CCDC86 ILF3 DUSP6 PUS7 BAZ1A DNAJA1 RCC2 FANCA SLC2A1 TSR1 JUN PDCD11 RRP15 SLC7A1 MSH6 SMARCA5 FEM1C PDPK1 MCM6
WDR12 TUBA4A PCNA FLNA RAN TMPO GEMIN5 LRPPRC PHF6 ETF1 ILF2 MTHFD1 CHORDC1 AHNAK PPRC1 NAP1L1 XPO1 URB2 SGK1 SLC25A21 MRTO4 STAG2 ZBTB33 PLS3 PABPC1
NOP14 HNRNPD PPAN PHLDA1 FASN RRM2 HNRNPAB ENC1 HNRNPC BOP1 NAA15 UTP18 DUSP5 NOL10 PKN1 BYSL EIF6 GPATCH4 PGK1 PNO1 NOL8 ATP2A2 CACYBP ASNS CHD1
CDKN1A EBNA1BP2 FKBP4 NIP7 FLNB ATF3 FUS FMR1 HNRNPA2B1 LBR G3BP2 DUSP4 G3BP1 NUFIP2 PHGDH CCT6A RBM28 CITED2 CCT2 IARS1 KHSRP CCT4 KLF6 SNRPD2 INSIG1
ACOD1 EZH2 CDK1 IPO5 SERPINB8 SET MPHOSPH10 HMGB3 DDIT4 AHCTF1 MTHFD2 PRPF19 AHCY HSPE1 TSC22D3 ADNP AMD1 SOX4 PLEC SLC16A1 LTV1 UTP15 ATAD2 TUBB2A BCLAF1
SSRP1 HECA FUBP1 CHEK2 NSUN2 DNPEP DNTTIP2 BZW2 AZIN1 TEX10 COASY GART PTP4A1 NONO HNRNPH2 AKAP12 DDX5 PRKDC RCC1 MSN LARP1 CNGB1 CDK6 CSTF2 KRR1
EIF2S1 MRTFA EEF1E1 LARP4 UCK2 FABP5P1 FOSL2 NETO2 RRP9 AGO2 SRSF3 THBS1 PWP2 C1QBP GDF15 CLTC KLF4 RANBP2 NUP153 JUNB AKAP1 BASP1 TRA2B ITM2C YWHAG
YBX3 PNN STRBP NUP160 HSPA5 SRSF6 CHD7 TARDBP TRIM28 FTSJ3 MTDH TSLIG3A STIP1 MLF2 MTHFD1L KPNB1 TCP1 WDR74 CCN2 HNRNPA3 VIM RBM15 NDUFAF4

Transcription factor: NKRF (NFKB repressing factor)
